MP_IMPAIRED_PLACENTAL_FUNCTION
Mus musculus, MSigDB 2026.2.Mm, Mammalian Phenotype Ontology

reduction in the ability of the placenta to supply nutrients or remove waste

Exact source: MP:0006372

Members (6):
Hand1 Rtl1 Med1 Ncoa6 Krt8 Mapk14
